microRNA set: NAD+ ADP-ribosyltransferase activity (GO:0003950)
Species: Homo sapiens
Database: miEAA, GO Annotations indirect mature

microRNAs (456):
hsa-miR-526b-3p hsa-miR-369-3p hsa-miR-371a-5p hsa-miR-4330 hsa-miR-335-5p hsa-miR-193b-5p hsa-miR-7845-5p hsa-miR-4786-5p hsa-miR-6883-5p hsa-miR-4687-5p hsa-miR-7851-3p hsa-miR-6893-5p hsa-miR-6865-5p hsa-miR-4739 hsa-miR-765 hsa-miR-3529-5p hsa-miR-6077 hsa-miR-7106-5p hsa-miR-3187-3p hsa-miR-3121-3p hsa-miR-93-5p hsa-miR-124-3p hsa-miR-5694 hsa-miR-1321 hsa-miR-4781-3p
hsa-miR-6880-5p hsa-miR-4435 hsa-miR-4635 hsa-miR-664b-5p hsa-miR-136-3p hsa-miR-520b-3p hsa-miR-4716-5p hsa-miR-548i hsa-miR-195-5p hsa-miR-149-3p hsa-miR-6866-3p hsa-miR-1277-5p hsa-miR-155-3p hsa-miR-483-5p hsa-miR-570-5p hsa-miR-6505-5p hsa-miR-4640-3p hsa-miR-548c-5p hsa-miR-548az-3p hsa-miR-589-3p hsa-miR-4432 hsa-miR-331-3p hsa-miR-7153-3p hsa-miR-4474-5p hsa-miR-199b-5p
hsa-miR-4487 hsa-miR-548w hsa-miR-5189-5p hsa-miR-548a-3p hsa-miR-6779-3p hsa-miR-204-5p hsa-miR-4295 hsa-miR-519a-3p hsa-miR-548ae-5p hsa-miR-519c-3p hsa-miR-365b-5p hsa-miR-4526 hsa-miR-548ag hsa-miR-449b-5p hsa-miR-548ba hsa-miR-559 hsa-miR-5680 hsa-miR-3925-5p hsa-miR-3910 hsa-miR-5580-5p hsa-miR-3664-5p hsa-miR-1249-5p hsa-miR-6788-5p hsa-miR-548j-5p hsa-miR-514b-5p
hsa-miR-4267 hsa-miR-6848-3p hsa-miR-548bb-5p hsa-miR-122-5p hsa-miR-6500-3p hsa-miR-3612 hsa-miR-93-3p hsa-miR-411-5p hsa-miR-372-5p hsa-miR-34a-3p hsa-miR-24-3p hsa-miR-4789-3p hsa-miR-548o-5p hsa-miR-609 hsa-miR-4451 hsa-miR-3120-5p hsa-miR-6785-5p hsa-miR-5787 hsa-miR-3065-5p hsa-miR-6878-5p hsa-miR-19a-3p hsa-miR-129-2-3p hsa-miR-3941 hsa-miR-125b-5p hsa-miR-4268
hsa-miR-6746-5p hsa-miR-4282 hsa-miR-30e-5p hsa-miR-3609 hsa-miR-1245b-3p hsa-miR-520a-3p hsa-miR-548as-5p hsa-miR-940 hsa-miR-6771-3p hsa-miR-7-5p hsa-miR-4475 hsa-miR-6780a-3p hsa-miR-484 hsa-miR-6076 hsa-miR-339-5p hsa-miR-132-3p hsa-miR-877-3p hsa-miR-371b-5p hsa-miR-8084 hsa-miR-6769a-3p hsa-miR-6073 hsa-miR-513c-5p hsa-miR-583 hsa-miR-6771-5p hsa-miR-4672
hsa-miR-3919 hsa-miR-6807-5p hsa-miR-375-3p hsa-miR-379-5p hsa-miR-374b-5p hsa-miR-548s hsa-miR-520e-3p hsa-miR-1233-5p hsa-miR-6510-3p hsa-miR-7156-3p hsa-miR-541-5p hsa-miR-1253 hsa-miR-3666 hsa-miR-6799-5p hsa-miR-92a-3p hsa-let-7e-5p hsa-miR-6871-5p hsa-miR-15b-3p hsa-miR-141-3p hsa-miR-5692c hsa-miR-769-5p hsa-miR-548as-3p hsa-miR-4650-3p hsa-miR-98-5p hsa-miR-450b-5p
hsa-miR-454-5p hsa-miR-7854-3p hsa-miR-19b-3p hsa-miR-3677-5p hsa-let-7f-5p hsa-miR-193a-3p hsa-miR-8085 hsa-miR-4680-5p hsa-miR-4257 hsa-miR-548a-5p hsa-miR-4478 hsa-miR-3121-5p hsa-miR-188-5p hsa-miR-548e-3p hsa-miR-20a-5p hsa-miR-125b-1-3p hsa-miR-6730-3p hsa-let-7d-5p hsa-miR-580-3p hsa-miR-3663-5p hsa-miR-450a-1-3p hsa-miR-641 hsa-miR-512-3p hsa-miR-4458 hsa-miR-520g-3p
hsa-miR-372-3p hsa-miR-5011-3p hsa-miR-193b-3p hsa-miR-4500 hsa-miR-4768-3p hsa-miR-203b-5p hsa-miR-4728-5p hsa-miR-138-5p hsa-miR-4756-3p hsa-miR-6776-5p hsa-miR-3617-5p hsa-miR-490-3p hsa-miR-6778-5p hsa-miR-133b hsa-miR-455-3p hsa-miR-3160-3p hsa-miR-155-5p hsa-miR-6127 hsa-miR-6851-5p hsa-miR-513b-5p hsa-miR-192-5p hsa-miR-548d-5p hsa-miR-491-3p hsa-miR-548au-5p hsa-miR-3689d
hsa-miR-4696 hsa-miR-6884-5p hsa-miR-4693-5p hsa-let-7a-5p hsa-miR-199a-5p hsa-miR-6130 hsa-miR-1225-5p hsa-miR-708-5p hsa-miR-1260b hsa-miR-4701-5p hsa-miR-8054 hsa-miR-624-3p hsa-miR-219b-3p hsa-miR-302b-3p hsa-miR-557 hsa-miR-6129 hsa-miR-520f-5p hsa-miR-376a-3p hsa-miR-215-5p hsa-miR-301b-3p hsa-miR-6847-3p hsa-miR-16-5p hsa-miR-6499-3p hsa-miR-548ad-5p hsa-miR-558
hsa-miR-221-5p hsa-miR-30b-5p hsa-miR-129-5p hsa-miR-548ak hsa-miR-126-3p hsa-miR-3662 hsa-miR-888-5p hsa-miR-6797-5p hsa-miR-4307 hsa-miR-1229-5p hsa-miR-31-5p hsa-miR-106b-5p hsa-miR-15b-5p hsa-miR-34b-3p hsa-miR-5692b hsa-miR-135b-3p hsa-miR-221-3p hsa-miR-619-3p hsa-miR-4709-5p hsa-miR-548av-5p hsa-miR-506-3p hsa-miR-1283 hsa-miR-218-5p hsa-miR-421 hsa-miR-302e
hsa-miR-3123 hsa-miR-7160-5p hsa-miR-130a-3p hsa-miR-1301-3p hsa-miR-3913-5p hsa-miR-374a-5p hsa-miR-6770-5p hsa-miR-6849-3p hsa-miR-6719-3p hsa-miR-6821-3p hsa-miR-31-3p hsa-miR-6809-5p hsa-miR-3674 hsa-miR-302c-3p hsa-miR-6793-3p hsa-miR-6887-3p hsa-miR-5582-5p hsa-miR-577 hsa-miR-2467-3p hsa-miR-548m hsa-miR-6881-3p hsa-miR-665 hsa-miR-616-5p hsa-miR-6860 hsa-miR-145-5p
hsa-miR-3122 hsa-miR-4642 hsa-miR-6086 hsa-miR-212-3p hsa-miR-548l hsa-miR-466 hsa-miR-485-5p hsa-miR-6843-3p hsa-miR-6133 hsa-miR-4714-3p hsa-miR-1827 hsa-miR-449a hsa-miR-939-3p hsa-miR-8073 hsa-miR-661 hsa-miR-6731-5p hsa-miR-1272 hsa-miR-1247-3p hsa-miR-302a-3p hsa-miR-4457 hsa-miR-543 hsa-miR-7847-3p hsa-miR-148b-3p hsa-miR-3128 hsa-miR-653-3p
hsa-miR-4522 hsa-miR-4796-3p hsa-miR-548b-5p hsa-miR-6772-5p hsa-miR-23b-3p hsa-miR-3714 hsa-miR-548at-5p hsa-miR-519b-3p hsa-miR-106a-3p hsa-miR-889-3p hsa-miR-4779 hsa-miR-106a-5p hsa-miR-22-3p hsa-miR-7111-3p hsa-miR-744-5p hsa-miR-3943 hsa-miR-302a-5p hsa-miR-374a-3p hsa-miR-26b-5p hsa-miR-5589-5p hsa-miR-495-5p hsa-miR-5586-5p hsa-miR-302d-3p hsa-miR-555 hsa-miR-6894-5p
hsa-miR-6815-5p hsa-miR-4799-5p hsa-miR-377-5p hsa-miR-3613-3p hsa-miR-365a-5p hsa-miR-6718-5p hsa-miR-29c-3p hsa-miR-6797-3p hsa-miR-3929 hsa-miR-4505 hsa-miR-548ab hsa-miR-590-3p hsa-miR-21-5p hsa-miR-6511a-5p hsa-miR-130b-3p hsa-miR-5692a hsa-miR-615-3p hsa-miR-6131 hsa-miR-3680-3p hsa-miR-1303 hsa-miR-15a-5p hsa-miR-324-3p hsa-let-7i-5p hsa-miR-4729 hsa-miR-630
hsa-miR-128-3p hsa-miR-650 hsa-miR-548k hsa-miR-1276 hsa-miR-539-5p hsa-miR-6832-5p hsa-miR-1206 hsa-miR-20b-5p hsa-miR-223-3p hsa-miR-6079 hsa-miR-30c-2-3p hsa-miR-196a-3p hsa-miR-34a-5p hsa-miR-548y hsa-miR-7162-3p hsa-miR-197-3p hsa-miR-125b-2-3p hsa-miR-378a-5p hsa-miR-222-3p hsa-miR-6888-3p hsa-miR-548ay-5p hsa-miR-4536-5p hsa-miR-302f hsa-miR-1910-3p hsa-miR-181c-5p
hsa-miR-4775 hsa-miR-3660 hsa-miR-548h-5p hsa-miR-5582-3p hsa-miR-6790-3p hsa-miR-6516-5p hsa-let-7g-5p hsa-miR-4666b hsa-miR-4529-5p hsa-miR-3614-5p hsa-miR-6859-3p hsa-miR-1285-3p hsa-miR-887-3p hsa-miR-103a-3p hsa-miR-142-3p hsa-miR-548aq-5p hsa-miR-4802-3p hsa-miR-520h hsa-miR-548ar-3p hsa-miR-3189-3p hsa-miR-548f-3p hsa-miR-520d-3p hsa-miR-217-5p hsa-miR-216a-5p hsa-miR-6808-5p
hsa-miR-548ai hsa-miR-9-5p hsa-miR-4722-5p hsa-miR-454-3p hsa-miR-1183 hsa-miR-30c-1-3p hsa-miR-301a-3p hsa-miR-6516-3p hsa-miR-149-5p hsa-miR-216b-5p hsa-miR-548ah-5p hsa-miR-4643 hsa-miR-181a-5p hsa-miR-519d-3p hsa-miR-4323 hsa-miR-142-5p hsa-miR-452-3p hsa-miR-526b-5p hsa-miR-33a-3p hsa-miR-612 hsa-miR-552-5p hsa-miR-129-1-3p hsa-miR-1-3p hsa-miR-200a-3p hsa-miR-4649-3p
hsa-miR-4756-5p hsa-miR-548am-5p hsa-miR-202-3p hsa-miR-17-5p hsa-miR-548ar-5p hsa-miR-1225-3p hsa-miR-6736-3p hsa-miR-324-5p hsa-miR-4670-3p hsa-miR-874-3p hsa-miR-3190-5p hsa-miR-200c-3p hsa-let-7b-5p hsa-miR-4284 hsa-miR-548ap-5p hsa-miR-3187-5p hsa-miR-4755-3p hsa-miR-373-5p hsa-let-7c-5p hsa-miR-520c-3p hsa-miR-4510 hsa-miR-6134 hsa-miR-4455 hsa-miR-570-3p hsa-miR-373-3p
hsa-miR-6513-5p hsa-miR-588 hsa-miR-4789-5p hsa-miR-181b-5p hsa-miR-4311 hsa-miR-507
